Organism: Mus musculus
Source: Gene Ontology annotations
Aspect: molecular function
Evidence codes: IBA biological aspect of ancestor; IDA direct assay; IEA electronic annotation; ISO sequence orthology; ISS sequence or structural similarity; TAS traceable author statement

Genes annotated directly (6):
- Epha1: enables, ISS; IEA; ISO
- Epha10: enables, IBA; ISO
- Epha4: enables, IDA PMID:17719550; IBA
- Ephb1: enables, TAS PMID:11532925; ISS; IBA; IEA; 1 more
- Ephb2: enables, TAS PMID:11532925; IDA PMID:21029865; IBA
- Ephb3: enables, TAS PMID:11532925; IBA

Genes annotated directly: enables, IBA (5):
Epha3, Epha6, Epha7, Epha8, Ephb6

GO term: transmembrane-ephrin receptor activity
Combining with a transmembrane ephrin to initiate a change in cell activity.
Identifier: GO:0005005
Synonyms: transmembrane-Eph receptor activity
Parent terms: is a ephrin receptor activity
